# neuropilin binding (GO:0038191)

Organism: Homo sapiens
Source: miEAA, GO Annotations indirect mature

microRNAs (92):
hsa-let-7b-5p, hsa-miR-1233-5p, hsa-miR-124-3p, hsa-miR-1255a, hsa-miR-1255b-5p, hsa-miR-125b-5p, hsa-miR-137-3p, hsa-miR-139-3p, hsa-miR-145-5p, hsa-miR-149-5p, hsa-miR-1537-5p, hsa-miR-17-3p, hsa-miR-185-3p, hsa-miR-1908-5p, hsa-miR-203a-3p, hsa-miR-212-3p, hsa-miR-218-5p, hsa-miR-221-3p, hsa-miR-221-5p, hsa-miR-223-3p, hsa-miR-27b-5p, hsa-miR-29a-3p, hsa-miR-30a-5p, hsa-miR-3123, hsa-miR-3165,
hsa-miR-3173-3p, hsa-miR-3184-5p, hsa-miR-331-3p, hsa-miR-335-5p, hsa-miR-342-3p, hsa-miR-3621, hsa-miR-3622b-5p, hsa-miR-3691-5p, hsa-miR-3913-3p, hsa-miR-3915, hsa-miR-3928-3p, hsa-miR-423-5p, hsa-miR-4300, hsa-miR-4418, hsa-miR-4492, hsa-miR-4498, hsa-miR-4508, hsa-miR-4511, hsa-miR-455-3p, hsa-miR-4695-5p, hsa-miR-4718, hsa-miR-4720-5p, hsa-miR-4723-5p, hsa-miR-4734, hsa-miR-4753-5p,
hsa-miR-4779, hsa-miR-4781-5p, hsa-miR-4796-3p, hsa-miR-4799-3p, hsa-miR-484, hsa-miR-4999-5p, hsa-miR-5001-5p, hsa-miR-5008-5p, hsa-miR-509-3-5p, hsa-miR-509-5p, hsa-miR-548b-3p, hsa-miR-5588-5p, hsa-miR-5591-5p, hsa-miR-5693, hsa-miR-5698, hsa-miR-583, hsa-miR-6077, hsa-miR-6090, hsa-miR-663a, hsa-miR-6726-5p, hsa-miR-6744-5p, hsa-miR-6759-3p, hsa-miR-6778-5p, hsa-miR-6782-3p, hsa-miR-6787-5p,
hsa-miR-6802-5p, hsa-miR-6815-5p, hsa-miR-6825-5p, hsa-miR-6827-5p, hsa-miR-6865-5p, hsa-miR-6870-5p, hsa-miR-6891-5p, hsa-miR-7106-5p, hsa-miR-7111-5p, hsa-miR-744-5p, hsa-miR-762, hsa-miR-765, hsa-miR-769-5p, hsa-miR-7854-3p, hsa-miR-8073, hsa-miR-920, hsa-miR-92a-3p
